Cancer cell, Blood, Leukemia
Homo sapiens, CellMarker 2.0

Cell Ontology: CL:0001064
Papers: Genome-wide association study identifies risk loci for progressive chronic lymphocytic leukemia. Nature communications 2021 (PMID 33510140)
Tissue: Blood
Condition: Leukemia

Marker genes (3):
- PLEKHA1 (pleckstrin homology domain containing A1): experiment (PMID 33510140)
- ILRUN (inflammation and lipid regulator with UBA-like and NBR1-like domains): experiment (PMID 33510140)
- BLTP3A (bridge-like lipid transfer protein family member 3A): experiment (PMID 33510140)
